# L-arginine transmembrane transporter activity

Organism: Homo sapiens
Source: Gene Ontology annotations
Aspect: molecular function
Evidence codes: IBA biological aspect of ancestor; IDA direct assay; IEA electronic annotation; IMP mutant phenotype; ISS sequence or structural similarity

Enables the transfer of L-arginine from one side of a membrane to the other.

Genes annotated directly (14):
- SLC38A9 (solute carrier family 38 member 9): enables, IDA PMID:25567906; IDA PMID:29053970
- SLC25A2 (solute carrier family 25 member 2): enables, IDA PMID:26403849
- SLC66A1 (solute carrier family 66 member 1): enables, IDA PMID:22822152; IDA PMID:34344826; IBA
- SLC7A2 (solute carrier family 7 member 2): enables, IDA (has target start location external side of plasma membrane; has target end location cytoplasmic side of plasma membrane; part of L-arginine import across plasma membrane) PMID:23864433; IDA PMID:9174363; IBA; IEA
- TMEM44 (transmembrane protein 44): enables, IBA
- SLC38A4 (solute carrier family 38 member 4): enables, IEA
- SLC7A3 (solute carrier family 7 member 3): enables, IDA (has target start location external side of plasma membrane; has target end location cytoplasmic side of plasma membrane; part of L-arginine import across plasma membrane) PMID:11591158; IEA
- SLC7A7 (solute carrier family 7 member 7): enables, ISS
- SLC25A15 (solute carrier family 25 member 15): enables, IDA PMID:12807890
- SLC7A6 (solute carrier family 7 member 6): enables, IDA PMID:11311135; IDA PMID:15756301; IBA
- SLC7A1 (solute carrier family 7 member 1): enables, IMP (occurs in T cell; has target start location external side of plasma membrane; has target end location cytoplasmic side of plasma membrane) PMID:26449889; IDA PMID:9174363; ISS (occurs in retinal blood vessel endothelial cell; has target start location external side of plasma membrane; has target end location cytoplasmic side of plasma membrane); IBA; 1 more
- SLC47A1 (solute carrier family 47 member 1): enables, IMP (has target start location external side of plasma membrane; has target end location cytoplasmic side of plasma membrane; part of L-arginine import across plasma membrane) PMID:23864433
- SLC66A1LP (solute carrier family 66 member 1 like, pseudogene): enables, IBA
- SLC22A2 (solute carrier family 22 member 2): enables, IMP (has target start location external side of plasma membrane; has target end location cytoplasmic side of plasma membrane; part of L-arginine import across plasma membrane) PMID:23864433

Further genes annotated to more specific terms (2):
- SLC7A9 (solute carrier family 7 member 9)
- SLC25A29 (solute carrier family 25 member 29)

Identifier: GO:0061459
Synonyms: arginine transmembrane transporter activity; L-arginine transporter activity
Parent terms: is a basic amino acid transmembrane transporter activity; is a L-amino acid transmembrane transporter activity
Child terms with annotated genes: high-affinity L-arginine transmembrane transporter activity (1); L-lysine:L-arginine antiporter activity (3)
